Organism: Mus musculus
Source: miEAA, Cellular miRNAome Highly expressed mature

microRNAs (13):
- mmu-let-7c-5p
- mmu-let-7f-5p
- mmu-let-7i-5p
- mmu-miR-100-5p
- mmu-miR-10b-5p
- mmu-miR-127-3p
- mmu-miR-143-3p
- mmu-miR-199a-3p
- mmu-miR-21a-5p
- mmu-miR-22-3p
- mmu-miR-222-3p
- mmu-miR-26a-5p
- mmu-miR-27a-3p

microRNA set: Highly expressed in Fibroblast
